Organism: Homo sapiens
Source: Human Phenotype Ontology gene annotations

Genes with this phenotype in their diseases (4):
- CCNK (cyclin K): intellectual developmental disorder with hypertelorism and distinctive facies (OMIM:618147, 4/4)
- MSL2 (MSL complex subunit 2): Karayol-Borroto-Haghshenas neurodevelopmental syndrome (OMIM:620985, 1/1)
- MYOD1 (myogenic differentiation 1): myopathy, congenital, with diaphragmatic defects, respiratory insufficiency, and dysmorphic facies (OMIM:618975, 1/1)
- NSD1 (nuclear receptor binding SET domain protein 1): Sotos syndrome (OMIM:117550, 1/1)

Phenotype: Narrow jaw
Bigonial distance (lower facial width) more than 2 standard deviations below the mean (objective); or an apparently decreased width of the lower jaw (mandible) when viewed from the front (subjective).
Identifier: HP:0012801
Synonyms: Narrow lower face; Narrow lower jaw; Narrow mandible
Parent terms: is a Abnormal mandible morphology
